# Ectopic rhythm

Organism: Homo sapiens
Source: DisGeNET, all sources
Class: Disease or Syndrome

Score 0.3 or more (11):
SCN3B, CACNA2D1, CACNB2, KCND3, KCNJ8, PKP2, SCN1B, SCN2B, SCN10A, HCN4, GPD1L

Score 0.1 to 0.3 (1):
SCN5A

Score below 0.1, mostly text-mined (1):
HCN2

UMLS: C1399226
